Oguchi disease
Homo sapiens, Enrichr library Rare Diseases AutoRIF ARCHS4 Predictions

Set type: genes associated with a disease
Resource: https://amp.pharm.mssm.edu/geneshot/

Genes (200):
AC000367.1, AC010287.1, AC016712.1, AC073065.3, AC074019.2, AC110926.4, AC156455.2, ACKR2, ACOT11, ACSL6, ADGRD2, AIPL1, ALG14, ANKS1B, AP006285.1, AP006285.2, AP4S1, ASPA, BCAS4, BNIP3P28, C12orf76, C1orf167, C2orf81, C2orf92, C4orf36,
C5AR2, CA5A, CABP4, CACNA1A, CATIP, CATSPER2, CATSPERG, CCDC122, CCDC30, CCNB3P1, CDKL5, CEACAM22P, CFAP74, CFAP97D1, CHST12, CMB9-22P13.1, CNR2, CRPPA, CRX, CTC-281F24.3, CTD-2521M24.4, CYB5R5, DAPK2, DISP2, DOCK8-AS1,
DPP6, F2RL3, FAM131A, FAM153CP, FAM221A, FAM228B, FBXO27, FOXL2NB, FRRS1L, GABPB2, GNAT1, GPR155, GTF2IP7, GTF2IRD2, HCAR1, HERC2P5, HERC2P8, HINFP, HNRNPA1P54, IGHVII-30-43, IMPG1, INO80C, INSYN1, IZUMO2, KB-1980E6.2,
KCNG4, KCNMB1, KIR3DX1, KSR2, LRMDA, MANSC1, MARVELD2, MAST1, MCF2L2, MOGAT3, MORN3, MPV17L, MTND4P30, NCMAP, NPFFR1, NUGGC, OLA1P2, OLA1P3, OPRD1, OR7D2, P2RX5-TAX1BP3, PAAF1, PCDHB1, PCDHGA8, PDE6A,
PDZD7, PKD1L2, PLA2G4C, PLEKHD1, POLN, PPP5D1P, PRR19, RAD51D, RBFOX3, RCVRN, RGR, RHD, RHO, RILPL1, RIMS2, RLBP1, RP11-1016B18.1, RP11-111M22.2, RP11-153M7.3, RP11-15G8.1, RP11-229P13.2, RP11-286N22.8, RP11-2I17.1, RP11-307A17.2, RP11-44D5.1,
RP11-44F14.1, RP11-455G16.1, RP11-515E23.1, RP11-551L14.4, RP11-566K19.12, RP11-586D19.1, RP11-74M13.4, RP11-809N15.3, RP3-499B10.3, RP5-1000K24.2, RPLP0P2, RPS6KA5, RPS6KL1, RSKR, SAG, SCAND2P, SCRG1, SEC14L6, SFI1, SGSM1, SLC1A6, SLC24A4, SLC25A16, SLC25A45, SLC35E3,
SLC36A2, SLC7A14, SLC9A4, SNX15, STOML1, STPG1, STRC, SUZ12P1, TCF23, TLCD3B, TMEM213, TMEM236, TMEM266, TRIM73, TSLIG3C, TSPAN10, TTC7B, U2AF1L4, UNC80, USHBP1, VPS53, VWA5B1, WDR97, WTIP, YIPF4,
YWHAQP5, ZBTB25, ZBTB8A, ZBTB8B, ZDHHC24, ZNF26, ZNF347, ZNF382, ZNF383, ZNF385C, ZNF506, ZNF527, ZNF556, ZNF557, ZNF665, ZNF674, ZNF70, ZNF713, ZNF774, ZNF785, ZNF793, ZNF814, ZNF843, ZNF891, ZNF99
